Organism: Mus musculus
Source: Rat Genome Database disease ontology annotations
Further genes annotated only to more specific terms: 11573
Evidence codes: IMP mutant phenotype; ISO sequence orthology

Genes annotated directly (2):
- Kl (klotho): IMP PMID:9363890
- Lhcgr (luteinizing hormone/choriogonadotropin receptor): susceptibility, ISO PMID:8929952

Disease: gonadal disease
An endocrine system disease that is located in the gonads.
Identifier: DOID:2277
Synonyms: gonadal disorder; gonadal disorders
Parent terms: is a endocrine system disease
Child terms with annotated genes: ovarian disease (11435); disorder of sexual development (339); hypogonadism (201); testicular disease (455); Delayed Puberty (56); Precocious Puberty (71)
